R9_hyp
Caenorhabditis elegans, Alliance of Genome Resources curated wild-type expression

Male sensory ray 9 hypodermal cell, fuses with hypodermal syncytium

Identifier: WBbt:0004789
Parent terms: is a hyp7 precursor cell

Genes expressed here (4):
- dpy-11 (Thioredoxin-related transmembrane protein 1): (Nematoda Life Stage, in situ reporter) PMID:11874914
- mab-20 (Semaphorin-2A): (Nematoda Life Stage, in situ reporter) PMID:10648234
- eff-1 (Protein kinase domain-containing protein): (Nematoda Life Stage, in situ reporter) PMID:11879640
- plx-1 (Sema domain-containing protein): (Nematoda Life Stage, in situ reporter) PMID:11959816; (Nematoda Life Stage, in situ reporter) PMID:15073148
